# fungal-type cell wall (1->3)-beta-D-glucan metabolic process

Organism: Candida albicans SC5314
Source: Gene Ontology annotations
Aspect: biological process
Evidence codes: IMP mutant phenotype

The chemical reactions and pathways involving (1->3)-beta-D-glucans, compounds composed of glucose residues linked by (1->3)-beta-D-glucosidic bonds, found in the walls of fungi.

Genes annotated directly (6):
- ENG1 (endo-1,3(4)-beta-glucanase): acts upstream of or within, IMP PMID:40489619
- CAG1 (guanine nucleotide-binding protein subunit alpha): acts upstream of or within, IMP PMID:40489619
- XOG1 (glucan 1,3-beta-glucosidase): acts upstream of or within, IMP PMID:40489619
- TPK1 (cAMP-dependent protein kinase catalytic subunit TPK1): acts upstream of or within, IMP PMID:40489619
- TPK2 (cAMP-dependent protein kinase catalytic subunit): acts upstream of or within, IMP PMID:40489619
- GPA2 (guanine nucleotide-binding protein subunit alpha): acts upstream of or within, IMP PMID:40489619

Further genes annotated to more specific terms (6):
- GSC1 (1,3-beta-glucan synthase)
- PGA4 (1,3-beta-glucanosyltransferase)
- PGA5 (1,3-beta-glucanosyltransferase)
- PHR1 (Phr1p)
- PHR2 (1,3-beta-glucanosyltransferase)
- PHR3 (1,3-beta-glucanosyltransferase)

Identifier: GO:0071969
Synonyms: fungal-type cell wall 1,3-beta-D-glucan metabolic process; fungal-type cell wall 1,3-beta-glucan metabolism; fungal-type cell wall beta-1,3 glucan metabolic process; fungal-type cell wall beta-1,3 glucan metabolism
Parent terms: is a cell wall (1->3)-beta-D-glucan metabolic process; is a fungal-type cell wall beta-glucan metabolic process
Child terms with annotated genes: fungal-type cell wall (1->3)-beta-D-glucan biosynthetic process (6)
